Organism: Homo sapiens
Source: miEAA, GO Annotations indirect mature

microRNAs (8):
- hsa-miR-433-5p
- hsa-miR-6849-3p
- hsa-miR-92a-3p
- hsa-miR-6771-3p
- hsa-miR-3926
- hsa-miR-3190-5p
- hsa-miR-193a-5p
- hsa-miR-548s

microRNA set: pyruvate biosynthetic process (GO:0042866)
